Disease: neurodevelopmental disorder with speech delay, movement abnormalities, and seizures
Species: Danio rerio
Database: Alliance of Genome Resources disease annotations
Description: An autosomal dominant intellectual developmental disorder characterized by motor delay with mildly delayed walking, variably impaired intellectual development with poor or absent speech, behavioral abnormalities, early-onset seizures, and movement abnormalities, including tremor, ataxia, and dyskinesias that has material basis in heterozygous mutation in the UNC13A gene on chromosome 19p13.
Identifier: DOID:0061253
Parent terms: is a autosomal dominant intellectual developmental disorder
Evidence codes: IEA electronic annotation

Associated genes (1):
- unc13a (unc-13 homolog A (C. elegans)): implicated via orthology, IEA based on UNC13A (Hsa)
